DOT1L (DOT1 like histone lysine methyltransferase)
Homo sapiens, ChEA3, Enrichr query co-occurrence library

Content: the 300 genes that most often appear with the factor in gene lists submitted for enrichment analysis

Co-occurring genes (299):
KDM6B, NCOR2, NCOA3, SRCAP, HOOK2, PXDN, TRAF3, MYO9B, HHAT, SRRM2, DNMT3A, ANKRD11, SMARCA4, BHLHE40, CREBBP, CDKN1A, TCF7L1, PLEC, KMT2B, ARID1A, RNASE12, TRIO, EGR1, FASN, LRIG1,
EP300, PKN1, AGO2, PDPK1, JUN, MYH9, AHDC1, GSE1, ARID1B, AURKB, MYC, MYH10, KMT2C, NFIC, ZMIZ1, TCF7L2, CHD2, GADD45B, SBNO2, FANCA, MIDN, JUNB, SETD5, KDM4B, FOSL2,
NOTCH1, TNRC18, TNRC6B, FOXP1, VEGFA, GIGYF1, SPEN, CIC, PGAP3, MKNK2, LMNA, CHD3, ECE1, DUSP5, PIEZO1, FLNB, PTEN, DDR2, MED13L, DYRK1A, MRTFA, ASH1L, NAV2, POLR1G, ABR,
DUSP12, CDC42BPB, CELSR1, FOS, CHD6, BCL11A, RARA, IRS2, ATP1B1, PHF2, TLE3, BRD4, ATXN2L, C1D, POGZ, CCND1, SLC7A5, ZFP36L1, JARID2, CHD7, ATF3, NAV1, PHLDA1, KHSRP, LONP1,
SH3PXD2A, MEF2D, ARID3A, PTBP1, LDLR, CSNK1E, CTDSP2, PLXNA1, CD44, BAZ2A, TET3, KDM5B, NR4A1, CACNA1A, DLEC1, SLC7A1, CSRNP1, WNK1, HMGA1, CUX1, TNFAIP3, TBL1XR1, ZBTB7A, NFIB, MAP2K3,
AGRN, RREB1, PFKFB3, SLC6A6, LENG8, AHNAK, NUAK1, ERBIN, PLPPR3, INF2, BCL9L, PITRM1, DDIT4, JUP, ACTN1, TNK2, ITGA5, BAIAP2, REXO1, DNMT1, PRRC2A, AXL, NFIX, PRKCSH, EHD1,
BTG2, SMAD3, TRRAP, PIP5K1C, NDRG1, POLR2A, HIPK2, ATP2A2, ATP1A1, ERRFI1, PIGU, EP400, CDK6, PTP4A3, CHD4, FLNA, MELTF, MKI67, PIK3R1, NFKB2, PPRC1, SRC, HIVEP3, TRIB1, SLC2A1,
NCOA6, TTYH3, ACTN4, ARID5B, TNS1, HDAC4, NIBAN2, KMT2E, RERE, FSCN1, PRR12, DUSP6, SPAG9, FBRSL1, MYO10, RFX7, BCL3, EFNA2, DUSP4, KLF6, THBS1, HOOK1, USP36, NFKBIA, TNS3,
TAF4, NFIA, IQSEC1, ITM2C, PIM3, NSD2, FGFR1, SOCS3, SGK1, MAP4K4, RAPGEF1, SETD1A, FEM1C, GDF15, ATN1, KMT2A, DDX21, RUNX1, UHRF1, PLXND1, PRKCA, SPRED2, ID3, ZFP36, DPYSL2,
RHOB, CCND2, NCKAP1, SRGAP3, SMAD7, PTPRS, MDM2, ZYX, ANK2, PLXNB2, DNPEP, FOSB, PLK3, HCFC1, HIVEP1, MTCL1, ZMYND8, COL4A2, BRD2, MACF1, WDFY3, EZH2, ANKRD52, MAFF, SMIM29,
LRRFIP1, NR4A2, PRNP, PKD1, RHBDF2, PRRC2B, ZC3H12A, CTNNB1, MYO18A, COL1A1, EPHA2, ADNP, CLIC4, AKAP13, FOXO3, KMT5B, DICER1, NEDD4L, RPTOR, GATAD2A, BRSK2, PPM1D, MAPK8IP3, ABL1, SIK1,
CTCF, UBR4, BCL6, EPRS1, LARP1, TOP2A, BAHCC1, NEDD9, MICAL3, FURIN, LMNB1, DST, SERPINB8, POLR1B, SDC4, IER2, TFRC, AFF1, TJP2, JUND, CDT1, KLF4, CHEK2, GNPDA1
